microRNA set: SH3GLB2
Species: Homo sapiens
Database: miEAA, miRTarBase mature

microRNAs (2):
hsa-miR-17-5p hsa-miR-542-5p
